# positive regulation of translation

Organism: Escherichia coli K-12
Source: Gene Ontology annotations
Aspect: biological process
Evidence codes: IBA biological aspect of ancestor; IDA direct assay; IEA electronic annotation; IMP mutant phenotype

Any process that activates or increases the frequency, rate or extent of the chemical reactions and pathways resulting in the formation of proteins by the translation of mRNA or circRNA.

Genes annotated directly (6):
- deaD (ATP-dependent RNA helicase DeaD): acts upstream of or within, IMP PMID:24708042
- rfaH (transcription antiterminator RfaH): involved in, IMP PMID:22817892
- yeeN (putative transcriptional regulator YeeN): involved in, IBA
- lepA (30S ribosomal subunit biogenesis factor LepA): involved in, IBA; IEA
- rbbA (ribosome-associated ATPase): acts upstream of or within, IDA PMID:11168361
- yebC (putative transcriptional regulator YebC): involved in, IBA

Further genes annotated to more specific terms (5):
yeaK rpsA hfq valS csrA

Identifier: GO:0045727
Synonyms: positive regulation of protein anabolism; positive regulation of protein biosynthesis; positive regulation of protein biosynthetic process; positive regulation of protein formation; positive regulation of protein synthesis; up regulation of protein biosynthetic process
Parent terms: is a regulation of translation; is a positive regulation of gene expression; is a positive regulation of protein metabolic process
Regulates: positively regulates translation
Child terms with annotated genes: positive regulation of translational fidelity (2); positive regulation of translational initiation (1); positive regulation of translation, ncRNA-mediated (1); positive regulation of cytoplasmic translation (1)
